# Spinocerebellar ataxia type 2 ORPHA:98756

Organism: Homo sapiens
Source: Enrichr library Orphanet Augmented 2021
Set type: genes associated with a disease
Resource: http://www.orphadata.org/

Genes (101):
- AAK1 (AP2 associated kinase 1)
- ABI2 (abl interactor 2)
- AGO3 (argonaute RISC catalytic component 3)
- ANKRD11 (ankyrin repeat domain 11)
- ANKRD17 (ankyrin repeat domain 17)
- ANKRD26 (ankyrin repeat domain 26)
- ASH1L (ASH1 like histone lysine methyltransferase)
- ASTN2 (astrotactin 2)
- ATXN2 (ataxin 2)
- BDP1 (BDP1 general transcription factor IIIB subunit)
- BMS1P1 (BMS1 pseudogene 1)
- BPTF (bromodomain PHD finger transcription factor)
- BRD4 (bromodomain containing 4)
- C2CD3 (C2 domain containing 3 centriole elongation regulator)
- CDKL5 (cyclin dependent kinase like 5)
- CEP126 (centrosomal protein 126)
- CEP89 (centrosomal protein 89)
- CHD6 (chromodomain helicase DNA binding protein 6)
- CHD9 (chromodomain helicase DNA binding protein 9)
- CNNM2 (cyclin and CBS domain divalent metal cation transport mediator 2)
- CNOT4 (CCR4-NOT transcription complex subunit 4)
- CPLANE1 (ciliogenesis and planar polarity effector complex subunit 1)
- CSPG4P12 (chondroitin sulfate proteoglycan 4 pseudogene 12)
- CSPP1 (centrosome and spindle pole associated protein 1)
- DOCK7 (dedicator of cytokinesis 7)
- DYNC2I1 (dynein 2 intermediate chain 1)
- EFHC1 (EF-hand domain containing 1)
- EIF4G3 (eukaryotic translation initiation factor 4 gamma 3)
- EMSY (EMSY transcriptional repressor, BRCA2 interacting)
- EP400 (E1A binding protein p400)
- ERC1 (ELKS/RAB6-interacting/CAST family member 1)
- FAM193A (family with sequence similarity 193 member A)
- FBXL2 (F-box and leucine rich repeat protein 2)
- FTO (FTO alpha-ketoglutarate dependent dioxygenase)
- GATAD2B (GATA zinc finger domain containing 2B)
- GIGYF2 (GRB10 interacting GYF protein 2)
- GON4L (gon-4 like)
- GPATCH8 (G-patch domain containing 8)
- HECTD4 (HECT domain E3 ubiquitin protein ligase 4)
- HERC2 (HECT and RLD domain containing E3 ubiquitin protein ligase 2)
- HERC2P9 (HERC2 pseudogene 9)
- HUWE1 (HECT, UBA and WWE domain containing E3 ubiquitin protein ligase 1)
- INTU (inturned planar cell polarity protein)
- ITSN1 (intersectin 1)
- KAT6B (lysine acetyltransferase 6B)
- KIAA1328 (KIAA1328)
- KIAA1549 (KIAA1549)
- KMT2A (lysine methyltransferase 2A)
- KPNA5 (karyopherin subunit alpha 5)
- LRCH3 (leucine rich repeats and calponin homology domain containing 3)
- LRRC37A3 (leucine rich repeat containing 37 member A3)
- MAGI2 (membrane associated guanylate kinase, WW and PDZ domain containing 2)
- MBD5 (methyl-CpG binding domain protein 5)
- MIPOL1 (mirror-image polydactyly 1)
- MRTFB (myocardin related transcription factor B)
- MYO9A (myosin IXA)
- NCOA6 (nuclear receptor coactivator 6)
- NCOR1 (nuclear receptor corepressor 1)
- NEDD4 (NEDD4 E3 ubiquitin protein ligase)
- NF1 (neurofibromin 1)
- NFAT5 (nuclear factor of activated T cells 5)
- NIPBL (NIPBL cohesin loading factor)
- OPHN1 (oligophrenin 1)
- PEAK1 (pseudopodium enriched atypical kinase 1)
- PHACTR4 (phosphatase and actin regulator 4)
- PLEKHA5 (pleckstrin homology domain containing A5)
- POGZ (pogo transposable element derived with ZNF domain)
- PRRC2C (proline rich coiled-coil 2C)
- R3HDM1 (R3H domain containing 1)
- RABGAP1 (RAB GTPase activating protein 1)
- RBM28 (RNA binding motif protein 28)
- REV3L (REV3 like, DNA directed polymerase zeta catalytic subunit)
- RILPL1 (Rab interacting lysosomal protein like 1)
- RPAP2 (RNA polymerase II associated protein 2)
- RPRD2 (regulation of nuclear pre-mRNA domain containing 2)
- RSF1 (remodeling and spacing factor 1)
- RUFY2 (RUN and FYVE domain containing 2)
- SETD5 (SET domain containing 5)
- SMARCC2 (SWI/SNF related BAF chromatin remodeling complex subunit C2)
- SPEN (spen family transcriptional repressor)
- SRGAP1 (SLIT-ROBO Rho GTPase activating protein 1)
- SRRM1 (serine and arginine repetitive matrix 1)
- TAOK1 (TAO kinase 1)
- TBC1D8B (TBC1 domain family member 8B)
- TNRC6A (trinucleotide repeat containing adaptor 6A)
- TNRC6B (trinucleotide repeat containing adaptor 6B)
- TSC22D2 (TSC22 domain family member 2)
- TTC7B (tetratricopeptide repeat domain 7B)
- TTLL5 (tubulin tyrosine ligase like 5)
- UBAP2 (ubiquitin associated protein 2)
- UBN2 (ubinuclein 2)
- VPS53 (VPS53 subunit of GARP complex)
- WNK1 (WNK lysine deficient protein kinase 1)
- YLPM1 (YLP motif containing 1)
- ZC3H13 (zinc finger CCCH-type containing 13)
- ZC3H14 (zinc finger CCCH-type containing 14)
- ZNF445 (zinc finger protein 445)
- ZNF587 (zinc finger protein 587)
- ZNF609 (zinc finger protein 609)
- ZNF621 (zinc finger protein 621)
- ZNF70 (zinc finger protein 70)
